Organism: Danio rerio
Source: FishEnrichr library GO Biological Process GeneRIF Predicted zscore
Set type: genes predicted for the term from their co-expression with genes already linked to it

Genes (70):
apoa4b.1 myo1b slc6a5 gja1b nherf1a cldn15lb elovl2 pvalb7 shox clstn1 ezra arhgap1 scn8aa asah2 dmxl2 slc17a7a maoa cyp26b1 ntn1b fabp6 fabp2 glra1 clcn2c klf9 cntn1b
fgfr2 fabp1b.1 tm4sf5 cyp3a65 ndrg4 gba2 tm4sf4 s100b myo18aa nog2 maptb p2rx4a snap25a satb2 hsd17b4 ccdc136b ush1c osr2 cdo1 gata3 clcn2b foxi3a zbtb4 s1pr1 fabp7a
cplx2a appb mlc1 myo5b ihha gcm2 pgk1 rtn4b pllp cd36 slc1a2b chd5 lurap1 en2a erbb3b cacna1aa kif1b sptan1 atp1a1a.2 egr2b

Set: renal absorption (GO:0070293)
